Disease: Bruck Syndrome 1
Species: Rattus norvegicus
Database: Rat Genome Database disease ontology annotations
Identifier: DOID:9007227
Synonyms: arthrogryposis-like disorder; BRKS1; Kuskokwim disease
Parent terms: is a Bruck syndrome
Evidence codes: ISO sequence orthology

Genes annotated directly (1):
- Fkbp10 (FKBP prolyl isomerase 10): ISO from CTD; ISO from OMIM; ISO from ClinVar PMID:20839288
